Organism: Homo sapiens
Source: DSigDB
Evidence: PubChem bioassay activity

Targets (7):
- HPGD (15-hydroxyprostaglandin dehydrogenase): Potency 19.9526 uM
- CYP1A2 (cytochrome P450 family 1 subfamily A member 2)
- CYP2C19 (cytochrome P450 family 2 subfamily C member 19): Potency 15.8489 uM
- NR3C1 (nuclear receptor subfamily 3 group C member 1)
- PDE4B (phosphodiesterase 4B)
- GALR3 (galanin receptor 3)
- SMARCA2 (SWI/SNF related BAF chromatin remodeling complex subunit ATPase 2)

Compound: zardaverine
